Relations of Homo sapiens PLK4 in MSigDB transcription factor motif sets, through Pathway Commons

PLK4 has its expression controlled by CREB1; E2F1; E4F1; ELK1; GATA1; NRF1; SP1; TCF3; TFDP1.